purine nucleotide metabolic process
Candida parapsilosis CDC317, Gene Ontology annotations

The chemical reactions and pathways involving a purine nucleotide, a compound consisting of nucleoside (a purine base linked to a deoxyribose or ribose sugar) esterified with a phosphate group at either the 3' or 5'-hydroxyl group of the sugar.

Identifier: GO:0006163
Synonyms: purine nucleotide metabolism
Parent terms: is a nucleotide metabolic process; is a purine-containing compound metabolic process
Child terms with annotated genes: purine nucleotide biosynthetic process (20); purine nucleotide catabolic process (8); NADP+ metabolic process (4); purine ribonucleotide metabolic process (26); NAD+ metabolic process (6); cyclic purine nucleotide metabolic process (1)
Aspect: biological process
Evidence codes: IEA electronic annotation

Genes annotated directly (1):
- GUK1 (guanylate kinase): acts upstream of or within, IEA

Further genes annotated to more specific terms (36):
ADE12, CPAR2_208360, ADE17, CPAR2_404950, CPAR2_600210, SOL3, atp8, ADE2, ADE13, CPAR2_207220, TFP1, CPAR2_202640, CPAR2_212780, ATP2, RKI1, ADE5,7, ATP1, NPT1, VMA2, ADE6, CPAR2_211870, APT1, IMH3, YNK1, CDC19,
GPM2, atp9, CPAR2_100420, GND1, TPI1, atp6, PDE1, CPAR2_405160, ADE1, CPAR2_207000, POS5
